Organism: Homo sapiens
Source: DisGeNET, all sources
Class: Disease or Syndrome

Score 0.3 or more (1):
PRRT2

Score 0.1 to 0.3 (2):
- PKD1 (polycystin 1, transient receptor potential channel interacting)
- PKD2 (polycystin 2, transient receptor potential cation channel)

Score below 0.1, mostly text-mined (150):
- PRKD1 (protein kinase D1)
- MTOR (mechanistic target of rapamycin kinase)
- PRKCA (protein kinase C alpha)
- PRKCB (protein kinase C beta)
- PKLR (pyruvate kinase L/R)
- AVP (arginine vasopressin)
- PIK3CA (phosphatidylinositol-4,5-bisphosphate 3-kinase catalytic subunit alpha)
- PIK3CB (phosphatidylinositol-4,5-bisphosphate 3-kinase catalytic subunit beta)
- PIK3CD (phosphatidylinositol-4,5-bisphosphate 3-kinase catalytic subunit delta)
- PIK3CG (phosphatidylinositol-4,5-bisphosphate 3-kinase catalytic subunit gamma)
- INPP5E (inositol polyphosphate-5-phosphatase E)
- BCL2 (BCL2 apoptosis regulator)
- CTNNB1 (catenin beta 1)
- EGFR (epidermal growth factor receptor)
- PKHD1 (PKHD1 ciliary IPT domain containing fibrocystin/polyductin)
- REN (renin)
- STAT3 (signal transducer and activator of transcription 3)
- TSC1 (TSC complex subunit 1)
- TRPV1 (transient receptor potential cation channel subfamily V member 1)
- EKD2 (Episodic kinesigenic dyskinesia 2)
- AKT1 (AKT serine/threonine kinase 1)
- CRK (CRK proto-oncogene, adaptor protein)
- MAPK14 (mitogen-activated protein kinase 14)
- EGF (epidermal growth factor)
- FGF2 (fibroblast growth factor 2)
- GRM5 (glutamate metabotropic receptor 5)
- MMP9 (matrix metallopeptidase 9)
- PAEP (progestagen associated endometrial protein)
- PDK1 (pyruvate dehydrogenase kinase 1)
- MAPK1 (mitogen-activated protein kinase 1)
- MAPK3 (mitogen-activated protein kinase 3)
- PTMA (prothymosin alpha)
- PTMAP4 (prothymosin alpha pseudogene 4)
- SST (somatostatin)
- NKX2-1 (NK2 homeobox 1)
- TSC2 (TSC complex subunit 2)
- AIMP2 (aminoacyl tRNA synthetase complex interacting multifunctional protein 2)
- GRAP2 (GRB2 related adaptor protein 2)
- KIAA0319 (KIAA0319)
- AHSA1 (activator of HSP90 ATPase activity 1)
- POSTN (periostin)
- RNF19A (ring finger protein 19A, RBR E3 ubiquitin protein ligase)
- POLDIP2 (DNA polymerase delta interacting protein 2)
- KIAA0319L (KIAA0319 like)
- ANKS6 (ankyrin repeat and sterile alpha motif domain containing 6)
- POC1B (POC1 centriolar protein B)
- ACTB (actin beta)
- ADRB1 (adrenoceptor beta 1)
- APP (amyloid beta precursor protein)
- APRT (adenine phosphoribosyltransferase)
- AQP1 (aquaporin 1 (Colton blood group))
- AQP2 (aquaporin 2)
- AQP3 (aquaporin 3 (Gill blood group))
- AVPR2 (arginine vasopressin receptor 2)
- BDNF (brain derived neurotrophic factor)
- CACNA1A (calcium voltage-gated channel subunit alpha1 A)
- CASP3 (caspase 3)
- RUNX1 (RUNX family transcription factor 1)
- CDK5 (cyclin dependent kinase 5)
- CFTR (CF transmembrane conductance regulator)
- CHRNA4 (cholinergic receptor nicotinic alpha 4 subunit)
- CLCN1 (chloride voltage-gated channel 1)
- COMT (catechol-O-methyltransferase)
- CCN2 (cellular communication network factor 2)
- CTSL (cathepsin L)
- CUX1 (cut like homeobox 1)
- ACE (angiotensin I converting enzyme)
- EIF4EBP1 (eukaryotic translation initiation factor 4E binding protein 1)
- EPHA3 (EPH receptor A3)
- F10 (coagulation factor X)
- FABP1 (fatty acid binding protein 1)
- FKBP1A (FKBP prolyl isomerase 1A)
- FN1 (fibronectin 1)
- GPER1 (G protein-coupled estrogen receptor 1)
- GSK3B (glycogen synthase kinase 3 beta)
- HP (haptoglobin)
- CFI (complement factor I)
- IGF1 (insulin like growth factor 1)
- ITPR1 (inositol 1,4,5-trisphosphate receptor type 1)
- ITPR3 (inositol 1,4,5-trisphosphate receptor type 3)
- JAK2 (Janus kinase 2)
- KCNA1 (potassium voltage-gated channel subfamily A member 1)
- KCNA5 (potassium voltage-gated channel subfamily A member 5)
- KCNA6 (potassium voltage-gated channel subfamily A member 6)
- KDR (kinase insert domain receptor)
- KRT7 (keratin 7)
- LCN2 (lipocalin 2)
- SMAD3 (SMAD family member 3)
- MFAP1 (microfibril associated protein 1)
- NOTCH3 (notch receptor 3)
- NTS (neurotensin)
- PAX2 (paired box 2)
- PCYT1A (phosphate cytidylyltransferase 1A, choline)
- PLEK (pleckstrin)
- PPARG (peroxisome proliferator activated receptor gamma)
- PREP (prolyl endopeptidase)
- PTEN (phosphatase and tensin homolog)
- PTH (parathyroid hormone)
- RANGAP1 (Ran GTPase activating protein 1)
- CCL2 (C-C motif chemokine ligand 2)
- SELE (selectin E)
- SLC2A1 (solute carrier family 2 member 1)
- SLC9A5 (solute carrier family 9 member A5)
- SLC12A2 (solute carrier family 12 member 2)
- SRC (SRC proto-oncogene, non-receptor tyrosine kinase)
- SSTR5 (somatostatin receptor 5)
- STK11 (serine/threonine kinase 11)
- ABCC8 (ATP binding cassette subfamily C member 8)
- TAL1 (TAL bHLH transcription factor 1, erythroid differentiation factor)
- HNF1A (HNF1 homeobox A)
- HNF1B (HNF1 homeobox B)
- TGFA (transforming growth factor alpha)
- TNF (tumor necrosis factor)
- TPO (thyroid peroxidase)
- TRAF3 (TNF receptor associated factor 3)
- VEGFA (vascular endothelial growth factor A)
- XBP1 (X-box binding protein 1)
- IFT88 (intraflagellar transport 88)
- PIP5K1A (phosphatidylinositol-4-phosphate 5-kinase type 1 alpha)
- SPHK1 (sphingosine kinase 1)
- SGCE (sarcoglycan epsilon)
- PKD2L1 (polycystin 2 like 1, transient receptor potential cation channel)
- GPR50 (G protein-coupled receptor 50)
- GAL3ST1 (galactose-3-O-sulfotransferase 1)
- CACNG3 (calcium voltage-gated channel auxiliary subunit gamma 3)
- RACK1 (receptor for activated C kinase 1)
- YAP1 (Yes1 associated transcriptional regulator)
- SLC35A1 (solute carrier family 35 member A1)
- EXOC5 (exocyst complex component 5)
- KIF3A (kinesin family member 3A)
- GPSM1 (G protein signaling modulator 1)
- PTPN22 (protein tyrosine phosphatase non-receptor type 22)
- PIK3R4 (phosphoinositide-3-kinase regulatory subunit 4)
- BHD
- GULP1 (GULP PTB domain containing engulfment adaptor 1)
- SCLY (selenocysteine lyase)
- CASZ1 (castor zinc finger 1)
- ANO1 (anoctamin 1)
- RNASEH2C (ribonuclease H2 subunit C)
- MINDY4 (MINDY lysine 48 deubiquitinase 4)
- ABCC11 (ATP binding cassette subfamily C member 11)
- FNIP1 (folliculin interacting protein 1)
- STX1B (syntaxin 1B)
- ANKS3 (ankyrin repeat and sterile alpha motif domain containing 3)
- OR10A4 (olfactory receptor family 10 subfamily A member 4)
- NEK8 (NIMA related kinase 8)
- PKD1L3 (polycystin 1 like 3, transient receptor potential channel interacting)
- MIR940 (microRNA 940)
- CERNA3 (competing endogenous lncRNA 3 for miR-645)
- CST12P (cystatin 12, pseudogene)

Disease: Episodic Kinesigenic Dyskinesia 1
UMLS: C4552000
